Organism: Homo sapiens
Source: Harmonizome dataset GeneRIF Biological Term Annotations
Set type: biological term
Association: gene-biological term associations from literature-supported statements describing functions of genes
Measurement: association by literature curation

Genes (213):
ABCA1, ADAMTS13, ADORA2A, ADRB1, ADRB2, AKT1, ALCAM, APOA1, APOBEC3G, ARAF, ARF1, ARF6, ARHGDIA, ATXN2, AURKA, B2M, BCL2L1, BDNF, BID, BMPR1A, BRAF, BUB1B, C4BPB, CABP1, CACNA1C,
CALD1, CALR, CANX, CASP8, CAV1, CBFB, CCNB1, CCNG1, CD209, CD28, CDH1, CDK1, CDKN1A, CDKN2A, CFP, CHMP4A, CHMP4B, CLCN2, CLDN4, COL1A1, COL1A2, CP, CREBBP, CTNNB1, CXCL12,
CXCL16, DFFB, DRD2, EGLN1, EGLN2, ERCC6, ERG, ERP29, F11, FABP5, FANCL, FBXW5, FGF23, FOS, GEMIN2, GHSR, GJA1, GLA, GLRA1, GLRA3, GRIA1, HAMP, HAUS8, HBB, HDAC3,
HFE, HIF1A, HMGB2, HSP90AA1, HSPA5, HSPA9, IL12B, IL2, IL21, ILF3, ILK, INSR, IPPK, ITGB7, KCNE1, KCNH2, KCNQ3, KIF2C, LMNA, LPA, LTB4R, MAD2L1, MAF, MAP2, MAPK3,
MAPK6, MAPK9, MAPT, MARCHF6, MATR3, MCL1, MCM10, MDM2, MMP2, MMP8, MMP9, MYCN, NAT1, NCF4, NEFL, NEO1, NFASC, NFE2L2, NFKBIA, NR0B1, NRG1, NSMAF, NSUN2, NUCLEOLIN, OFD1,
PA2G4, PDGFB, PDIA3, PGR, PIH1D1, PIK3R1, PIK3R2, PINX1, PLK1, POLA1, PPP1R9B, PPP2R5A, PRDX2, PRKN, PROC, PTEN, PTGES3, PTH1R, PTK2, RACK1, RAF1, RAP1GAP, RAPGEF2, RARA, RASA3,
RBM25, RGMB, RHOA, RHOB, RHOT1, RNF220, RNF31, ROBO1, ROR2, S100A7, SARM1, SCN5A, SCRIB, SELL, SELP, SELPLG, SERPINE1, SKAP1, SKI, SLC2A1, SLC40A1, SLC4A1, SLIT1, SMAD4, SMARCB1,
SNCA, SNRPC, SQLE, SSPN, STAB2, STAU1, STK11, STRAP, STXBP4, SYK, TAC1, TAP1, TERF1, TGFB1, TGM2, TIA1, TINCR, TIPE1, TNRC6A, TOR1A, TP53, TP63, TPT1, TRIM29, TSC2,
USP28, USP7, USP9X, USP9Y, VAV1, VEGFA, VIM, VWF, WNT3A, XBP1, YWHAE, YWHAG, ZG16B

Set: stabilize
